Organism: Homo sapiens
Source: Enrichr library Rummagene transcription factors
Set type: gene sets mined from supplementary tables of open-access papers
Resource: https://rummagene.com/

Genes (31):
- ATF4 (activating transcription factor 4)
- BCL2 (BCL2 apoptosis regulator)
- CCND1 (cyclin D1)
- EIF2A (eukaryotic translation initiation factor 2A)
- EIF2B1 (eukaryotic translation initiation factor 2B subunit alpha)
- EIF2B2 (eukaryotic translation initiation factor 2B subunit beta)
- EIF2S1 (eukaryotic translation initiation factor 2 subunit alpha)
- EIF2S2 (eukaryotic translation initiation factor 2 subunit beta)
- EIF2S3 (eukaryotic translation initiation factor 2 subunit gamma)
- EIF2S3B (eukaryotic translation initiation factor 2 subunit gamma B)
- EIF3D (eukaryotic translation initiation factor 3 subunit D)
- EIF3I (eukaryotic translation initiation factor 3 subunit I)
- EIF3M (eukaryotic translation initiation factor 3 subunit M)
- EIF5B (eukaryotic translation initiation factor 5B)
- MAP2K2 (mitogen-activated protein kinase kinase 2)
- PIK3C2G (phosphatidylinositol-4-phosphate 3-kinase catalytic subunit type 2 gamma)
- RPL10A (ribosomal protein L10a)
- RPL21 (ribosomal protein L21)
- RPL22L1 (ribosomal protein L22 like 1)
- RPL24 (ribosomal protein L24)
- RPL27A (ribosomal protein L27a)
- RPL29 (ribosomal protein L29)
- RPL30 (ribosomal protein L30)
- RPL35A (ribosomal protein L35a)
- RPL5 (ribosomal protein L5)
- RPL7A (ribosomal protein L7a)
- RPS21 (ribosomal protein S21)
- RPS3 (ribosomal protein S3)
- RPS8 (ribosomal protein S8)
- RPSA (ribosomal protein SA)
- RPSA2 (ribosomal protein SA 2)

Set: PMC5836443-12864 2018 4568 MOESM4 ESM.xlsx-EIF2 Signaling 29 AR-DE genes-Symbol AR
Study: PMC5836443
